carnitine metabolic process, CoA-linked
Xenopus tropicalis, Gene Ontology annotations

The chemical reactions and pathways involving carnitine, where metabolism is linked to CoA.

Identifier: GO:0019254
Synonyms: carnitine metabolism, CoA-linked
Parent terms: is a carnitine metabolic process
Aspect: biological process
Evidence codes: IBA biological aspect of ancestor

Genes annotated directly (3):
- acadl (acyl-CoA dehydrogenase long chain): involved in, IBA
- crat (carnitine O-acetyltransferase b): involved in, IBA
- crata (carnitine O-acetyltransferase a): involved in, IBA
